# dna-dependent protein kinase complex

Organism: Homo sapiens
Source: Harmonizome dataset COMPARTMENTS Text-mining Protein Localization Evidence Scores
Set type: cellular component
Association: protein-cellular component associations from automated text-mining of biomedical literature
Measurement: association by text-mining

A protein complex that is involved in the repair of DNA double-strand breaks and, in mammals, V(D)J recombination events. It consists of the DNA-dependent protein kinase catalytic subunit (DNA-PKcs) and the DNA end-binding heterodimer Ku. (Gene Ontology, GO_0070418)

Genes (31):
- PRKDC (protein kinase, DNA-activated, catalytic subunit)
- XRCC6 (X-ray repair cross complementing 6)
- XRCC4 (X-ray repair cross complementing 4)
- XRCC5 (X-ray repair cross complementing 5)
- ATP23 (ATP23 metallopeptidase and ATP synthase assembly factor homolog)
- DTNBP1 (dystrobrevin binding protein 1)
- LIG4 (DNA ligase 4)
- RECQL4 (RecQ like helicase 4)
- NHEJ1 (non-homologous end joining factor 1)
- ATM (ATM serine/threonine kinase)
- WRN (WRN RecQ like helicase)
- DEAF1 (DEAF1 transcription factor)
- EME1 (essential meiotic structure-specific endonuclease 1)
- RECQL (RecQ like helicase)
- H2AX (H2A.X variant histone)
- DCLRE1C (DNA cross-link repair 1C)
- TP53 (tumor protein p53)
- CBL (Cbl proto-oncogene)
- ERCC5 (ERCC excision repair 5, endonuclease)
- MUS81 (MUS81 structure-specific endonuclease subunit)
- IL7R (interleukin 7 receptor)
- AMD1 (adenosylmethionine decarboxylase 1)
- MDC1 (mediator of DNA damage checkpoint 1)
- GADD45A (growth arrest and DNA damage inducible alpha)
- EGFR (epidermal growth factor receptor)
- UNG (uracil DNA glycosylase)
- CLU (clusterin)
- PARD6A (par-6 family cell polarity regulator alpha)
- AICDA (activation induced cytidine deaminase)
- HDAC3 (histone deacetylase 3)
- SRSF1 (serine and arginine rich splicing factor 1)
